Organism: Homo sapiens
Source: Enrichr library ChEA 2022
Set type: target genes near binding peaks of a transcription factor in ChIP experiments
Resource: https://maayanlab.cloud/chea3/

Genes (1523):
AAGAB, AAK1, AARS2, ABCB1, ABCB8, ABCD4, ABHD11, ABL1, ACP1, ACRBP, ACSS2, ACTA2, ACTB, ACTBL2, ACTC1, ACTG2, ACTR1A, ADAM30, ADAMTS12, ADAMTS7, ADARB1, ADCY6, ADCY9, ADO, ADPGK,
AEN, AGBL3, AGPAT5, AGRN, AGXT, AIDA, AJUBA, AK2, AKAP5, AKAP8L, AKIRIN1, AKR1B15, AKT2, ALDH16A1, ALDH7A1, ALDH9A1, ALG1L2, ALG6, ALLC, AMPD2, AMT, AMZ1, ANAPC4, ANAPC5, ANGPTL2,
ANGPTL6, ANKH, ANKLE1, ANKRD13B, ANKRD35, ANKRD46, ANKRD50, ANKRD6, ANKRD63, ANO1, ANO9, ANP32D, ANXA7, ANXA8, ANXA8L1, AP2A1, APBA3, APCDD1, APEX1, APOBEC3A, APOBEC3C, AQP12A, ARAP3, ARCN1, ARF1,
ARF6, ARFIP1, ARFRP1, ARHGAP17, ARPC5, ARSJ, ART4, ASB18, ASGR1, ASPG, ASPRV1, ASTL, ATAD1, ATAD5, ATG14, ATG16L1, ATP13A3, ATP1A1, ATP1A3, ATP6V0A2, ATP8B2, ATP8B4, ATRIP, ATXN3, ATXN7L1,
AUTS2, AWAT2, AXDND1, AZGP1, B3GNT2, B3GNT3, B3GNT7, B9D2, BABAM1, BACE1, BBS7, BCAS2, BCAT1, BCKDK, BEND4, BEST2, BHLHE23, BIN1, BLCAP, BLK, BLOC1S1, BMPER, BMPR2, BPGM, BPIFA1,
BPIFA3, BRAF, BRD4, BRK1, BROX, BTBD2, BTBD6, C1QTNF2, C1QTNF3, C2CD2, C2CD2L, C2CD3, C2CD4D, C3, C8G, CA7, CACNG2, CACNG5, CALCB, CALHM1, CALHM3, CALM1, CALM2, CALY, CAMK1D,
CAMK1G, CAMP, CAMSAP3, CANT1, CAPG, CAPN1, CAPNS2, CAPSL, CARD11, CARD14, CARD9, CARHSP1, CATSPER1, CATSPER4, CATSPERB, CBFB, CBY1, CCAR1, CCDC107, CCDC24, CCDC40, CCDC51, CCDC6, CCDC60, CCDC61,
CCDC86, CCR9, CD151, CD177, CD209, CD274, CD300E, CD3D, CD3G, CD44, CD48, CD58, CD82, CD9, CDC23, CDC37, CDC42EP1, CDC45, CDC7, CDCA3, CDCP2, CDH23, CDH24, CDH5, CDHR1,
CDK3, CDK5R2, CDKN1C, CDR2L, CEBPZ, CELF6, CEP104, CEP57, CEP72, CES1, CFHR4, CFLAR, CFP, CHD7, CHI3L2, CHKA, CHP2, CHRNA3, CHST3, CIB4, CIITA, CIMAP1A, CIT, CKLF, CLASP1,
CLCC1, CLDN20, CLDN9, CLEC4E, CLIP2, CLPS, CLVS1, CMTM2, CNIH3, CNN2, CNOT12, CNOT6, CNRIP1, CNTN2, COL16A1, COL20A1, COL28A1, COL2A1, COL5A1, COL6A3, COPS2, COPS7A, COQ6, CORO7, COTL1,
COX11, COX16, COX19, CPNE6, CPNE9, CPSF4L, CPXM1, CR1, CR1L, CRAT, CREB3, CREBL2, CREG2, CRIP1, CRY1, CSDC2, CSE1L, CSGALNACT2, CSPG4, CSTB, CSTF2, CT45A3, CTDNEP1, CTNNAL1, CTNS,
CUL1, CUL4A, CXXC5, CYGB, CYP2D6, CYP2W1, CYP3A43, CYTH3, CYTH4, DACT3, DBNDD2, DCAKD, DCD, DCTN1, DCTN4, DDX17, DDX27, DDX28, DDX50, DDX56, DEFB116, DEFB134, DEFB135, DEK, DENND1C,
DEPDC4, DFFA, DIABLO, DISP1, DKKL1, DLG2, DMTF1, DNAAF1, DNAJB6, DNAJB8, DNAL4, DNASE1L1, DNASE1L3, DNLZ, DNMBP, DNMT1, DNTTIP1, DOCK2, DOCK8, DOLPP1, DPF2, DPH1, DPH3, DRC11, DRC5,
DSCC1, DST, DUSP1, DUSP11, DUSP14, DUSP16, DUSP22, DYRK2, E2F2, EAF1, EBF4, ECSCR, EDC3, EDF1, EEF2K, EEPD1, EFCAB3, EFCAB6, EFHD1, EFNA1, EFNA2, EFS, EGLN1, EHBP1L1, EHD1,
EI24, EIF2AK3, EIF2S1, EIF3A, EIF3D, EIF3L, EIF4EBP3, ELFN2, ELOVL5, EML3, EN2, ENO2, EPG5, ERAS, ERG, ERI2, ERMP1, ERRFI1, ESPL1, ETHE1, ETV6, EXOC3, EXOC5, EXOC6, EXOSC2,
EXTL2, F10, F13B, FABP12, FABP3, FAM107B, FAM110D, FAM114A2, FAM120B, FAM156A, FAM161B, FAM163A, FAM163B, FAM184B, FAM209A, FAM3B, FAM53A, FAM76B, FANCF, FARP1, FAS, FASTKD3, FASTKD5, FBL, FBN2,
FBN3, FBXL15, FBXO2, FBXO34, FBXO44, FBXO45, FBXW5, FBXW9, FCAR, FCER1A, FCHO1, FEM1A, FEM1B, FERMT2, FERMT3, FEV, FEZ1, FFAR3, FGF12, FGFRL1, FIGNL2, FKBP10, FLNB, FLT1, FN1,
FNDC5, FOSL2, FOXF1, FOXN4, FOXRED2, FSTL1, FUBP3, FUT2, FUZ, FXYD2, FYN, FZD2, G0S2, GABPB1, GAL, GALK2, GAPDH, GAS2L2, GAS2L3, GATAD2A, GBA2, GCC2, GCK, GCLC, GCNT7,
GDF11, GET4, GFM1, GGA1, GGCX, GGH, GIT1, GJD4, GLIPR1L2, GLYATL1, GLYCTK, GM2A, GMPR, GNA15, GNAI2, GNB3, GNG2, GNGT1, GNLY, GOLGA6D, GOSR2, GP1BB, GP5, GPAA1, GPHA2,
GPI, GPKOW, GPM6B, GPR146, GPR155, GPR162, GPR174, GPR19, GPR21, GPR45, GPRIN1, GRAPL, GRIN2D, GRIP2, GRK5, GRK6, GRM4, GRWD1, GSS, GSTM1, GSTT1, GTF2E2, GTF3A, GTPBP4, GTSE1,
GUCA1A, GUCY2C, GUK1, GZMM, HABP4, HAUS1, HBA1, HBA2, HDAC3, HDAC6, HDHD2, HEATR6, HELQ, HERC4, HERPUD2, HHEX, HIBADH, HIPK1, HIPK4, HIVEP2, HIVEP3, HLX, HM13, HOMEZ, HORMAD2,
HOXB8, HOXC13, HOXC4, HOXC5, HOXC6, HPCAL4, HPSE, HSD17B1, HSDL1, HSPA2, HSPB9, HTR2B, HTR3B, HTT, HUS1B, HYAL1, IAH1, IBA57, ICAM1, ICAM4, ICAM5, IDI2, IFI16, IFIT3, IFITM3,
IFITM5, IFNA2, IFNAR2, IFT140, IFT43, IFT88, IGF1, IGFBP2, IGFL1, IGIP, IGLL5, IGLON5, IGSF22, IKBKB, IL12RB1, IL13, IL17B, IL18, IL27, IL32, IL4R, IL7R, ILK, ING4, INO80,
INPP5B, INPP5E, IQCC, IQCH, IQGAP2, IQUB, IRF1, IRF6, ISL2, ISOC2, ISX, ITGA5, ITGAM, ITIH4, ITPRIPL1, ITPRIPL2, IWS1, IZUMO2, IZUMO4, JAK2, JMY, JOSD1, JOSD2, JUN, KALRN,
KCNA3, KCNC4, KCNH4, KCNJ13, KCNJ14, KCNK16, KCNK17, KCNN1, KCNN3, KCNQ2, KCNS2, KCNT1, KCNV2, KCP, KCTD16, KCTD19, KCTD20, KDELR1, KIAA0586, KIAA1614, KIAA2013, KIF26A, KLF10, KLF3, KLHDC8A,
KLHL20, KLHL22, KLHL23, KLHL36, KLHL5, KLK5, KLRC2, KLRK1, KPNA3, KPNA6, KPRP, KREMEN2, KRT10, KRT12, KRT17, KRT222, KRT23, KRT35, KRT39, KRT81, KRTCAP2, L3MBTL1, LACRT, LAIR2, LALBA,
LAMA5, LAMC1, LCE1A, LCE1B, LCE2C, LCE3C, LCE6A, LCMT2, LCN1, LCN9, LCT, LELP1, LENEP, LENG1, LENG8, LENG9, LEP, LEPROTL1, LIF, LILRA1, LILRA2, LILRB2, LIN28A, LIPA, LIPJ,
LIPK, LIPM, LITAF, LMNA, LMNB1, LMOD2, LOC729966, LOXHD1, LOXL1, LPAR5, LPCAT1, LPCAT2, LPCAT4, LPIN1, LRFN4, LRP2BP, LRP6, LRRC15, LRRC3, LRRC36, LRRC37B, LRRC43, LRRC52, LRRC55, LRRIQ1,
LSP1, LTBP2, LTBP3, LTF, LY75, LY86, LYPD1, LYPLA2, LYZL2, LZIC, LZTFL1, MAF1, MAGOHB, MAMSTR, MAN2B1, MANBA, MAP1S, MAP2K5, MAP3K11, MAP3K5, MAP4, MAP7D1, MAPDA, MAPK15, MAPK8IP1,
MAPKAPK5, MARCO, MARS2, MAT2A, MATK, MATN3, MAU2, MBD3L2, MBTPS1, MCOLN3, MCPH1, MDFI, MED12L, MED25, MED6, MED7, METTL6, MFAP3, MFN2, MFSD12, MFSD6, MFSD6L, MILR1, MLF1, MLH3,
MLLT10, MMRN2, MN1, MNAT1, MORF4L1, MOV10, MPG, MRGPRF, MRPL4, MRPL43, MRPL46, MRPL54, MRPL9, MRPS11, MRPS18A, MRPS18C, MS4A10, MST1R, MTA1, MTAP, MTFMT, MTHFD1, MTHFD2, MTMR12, MTRR,
MTUS1, MUC1, MUC5B, MX2, MXD3, MYBPC3, MYD88, MYH6, MYH7, MYH7B, MYH9, MYL12A, MYLK, MYLK2, MYLK3, MYO7A, MYSM1, NAA15, NAA16, NAA40, NANOS2, NANOS3, NAV1, NAV2, NBPF6,
NCAPH, NDRG1, NDUFA3, NDUFC1, NDUFS8, NEDD9, NEK10, NF1, NFASC, NFS1, NFU1, NIF3L1, NKD2, NKPD1, NLRP6, NMNAT1, NMT1, NONO, NOP2, NOP56, NOSIP, NOTCH1, NPPA, NPPB, NR2C1,
NRARP, NTHL1, NTM, NTN3, NTPCR, NTSR2, NUB1, NUBP1, NUDT17, NUMBL, NUP98, NYX, OAZ3, OGDH, OGT, OLFML1, OMA1, OPALIN, OR10G2, OR13C5, OR1F1, OR2B2, OR2V2, OR2Y1, OR4C6,
OR51V1, OR52B6, OR52E4, OR5B3, OR5M9, OR6C3, OR6C4, OR6C65, OR6C75, OR6K2, OR8A1, OR8B2, OR8G1, OR8G5, ORAI2, ORC2, ORMDL3, OSCAR, OSGEP, OSGIN1, OTOL1, OTUB1, OVCA2, OXNAD1, P2RX5,
P2RY11, P2RY2, P4HTM, PACRGL, PACS1, PADI2, PAEP, PAFAH1B2, PANK4, PAQR7, PARP1, PATE3, PCDHGC5, PCGF3, PCID2, PCNA, PDCD1LG2, PDE4C, PDE6C, PDLIM3, PDLIM4, PEF1, PELI1, PEX14, PFDN1,
PFKM, PGAP1, PGAP2, PGD, PGLYRP1, PGPEP1, PHACTR1, PHACTR2, PHF20, PIAS1, PIGM, PIH1D1, PIK3C2B, PIK3R2, PISD, PITHD1, PITPNB, PITPNM2, PKN1, PKNOX1, PLA2G4D, PLAGL2, PLCD1, PLD3, PLD4,
PLEK2, PLEKHG4, PLEKHH1, PLEKHM3, PLEKHN1, PLEKHO2, PLG, PLK1, PLXND1, PMM2, PMP2, PMVK, PNKP, PNPLA1, PNPLA6, POFUT1, POFUT3, POGK, POLB, POLD1, POLE3, POLR2F, POLR2M, POLR3C, POLR3D,
POLRMT, POMP, POP7, POPDC1, POTED, PPAN, PPARGC1B, PPCS, PPDPF, PPIAL4G, PPM1N, PPME1, PPP1CA, PPP1R12C, PPP1R14B, PPP1R16A, PPP1R1A, PPP1R2, PPP1R3G, PPP4C, PPP6R3, PRAF2, PRDM12, PRDX1, PRDX3,
PRDX6, PRKACG, PRKCSH, PRLH, PRLR, PRM2, PRMT1, PRMT7, PROC, PRPF31, PRPF8, PRPS1, PRPSAP1, PRPSAP2, PRR5, PRRC2C, PRRG2, PRRX1, PRSS1, PRSS16, PRSS36, PRSS53, PRSS57, PRTFDC1, PRTN3,
PSMA3, PSMB1, PSMC3IP, PSMC4, PSME4, PSMF1, PSPN, PTCH1, PTGER1, PTK6, PTN, PTPN12, PTPRA, PTPRJ, PXDNL, PXN, PXT1, PYGB, PYGL, PYHIN1, QRSL1, QSOX2, RAB12, RAB31, RAB38,
RAB40C, RAB43, RAB8B, RAD52, RAPGEF2, RAPGEFL1, RASA1, RASGRF1, RASSF10, RASSF3, RBM17, RBM45, RBM8A, RBP7, RCBTB1, RDH12, RECQL5, RELL2, REXO1, RFESD, RFPL1, RFX2, RFX7, RGL1, RGL3,
RGP1, RGPD4, RGS1, RGS14, RGS4, RHBDF1, RHBDL1, RHBDL3, RHCE, RHOG, RHOT1, RIN1, RIN2, RINT1, RIPK4, RNASEH2A, RNASEH2B, RNF113B, RNF115, RNF121, RNF144A, RNF151, RNF175, RNF182, RNF220,
RNF4, RNF41, RNGTT, ROBO3, ROM1, ROMO1, RORC, RP1, RP9, RPF2, RPGRIP1, RPL18A, RPL23A, RPL35, RPL35A, RPL37, RPL6, RPL7L1, RPLP2, RPS25, RPS26, RPS7, RRAD, RRAGD, RRP1,
RRP15, RRP8, RSPH4A, RSPO1, RSPRY1, RTN2, RTN4IP1, RTN4R, RTN4RL1, RTP2, RUSC1, RXFP2, S100A10, S100A6, S100A7, S100A8, S1PR5, SAA1, SACK1F, SALL2, SAP30BP, SAT2, SAV1, SCAF11, SCAF4,
SCCPDH, SCG2, SCGB1D4, SCGB2A2, SCN2A, SCRT1, SCYL2, SDHD, SEMA3B, SEMA6C, SENP1, SERINC2, SERINC5, SERPINB1, SERPINB6, SERTAD1, SET, SFRP2, SGCG, SGSH, SH2D6, SH3BP1, SH3GLB2, SH3YL1, SHARPIN,
SHC2, SHCBP1L, SHKBP1, SHPK, SHROOM3, SIGLEC8, SIGMAR1, SIN3A, SIRPB1, SIRT5, SIRT6, SIT1, SIX4, SIX6, SLAMF8, SLC12A9, SLC14A1, SLC16A10, SLC17A7, SLC17A8, SLC17A9, SLC19A3, SLC22A10, SLC23A3, SLC25A2,
SLC25A22, SLC25A38, SLC25A41, SLC25A42, SLC26A11, SLC26A6, SLC26A9, SLC29A2, SLC2A10, SLC30A3, SLC30A7, SLC30A8, SLC35C1, SLC35F4, SLC38A4, SLC39A3, SLC39A5, SLC41A3, SLC45A3, SLC45A4, SLC5A12, SLC5A6, SLC5A7, SLC6A6, SLC6A7,
SLC75A1, SLC7A1, SLC7A4, SLC7A5, SLC7A6OS, SLC7A8, SLC9A3, SLFN12, SLU7, SMAD5, SMAD7, SMARCA2, SMARCB1, SMARCE1, SMOC1, SMTNL2, SNAPC4, SNCG, SND1, SNRNP35, SNRPD1, SNRPE, SNX21, SNX27, SNX33,
SOHLH1, SOX15, SP2, SPAG4, SPAG6, SPATA2, SPC24, SPDYE3, SPEN, SPIN2A, SPON2, SPP1, SPPL2A, SPRR1A, SPRR2A, SPRR2B, SPRR2D, SPTSSA, SRMS, SRRM3, SRRM4, SRSF1, SSBP4, SSC5D, SSTR4,
ST3GAL1, ST3GAL2, ST3GAL3, ST3GAL5, STAM2, STAMBPL1, STAP2, STAR, STARD3, STK11, STK32C, STK38, STOML2, STUB1, STX18, STXBP4, SUFU, SUGP1, SULT6B1, SUMF1, SUV39H2, SVOP, SYNGR2, SYNGR3, SYNJ2BP,
SYNPO, SYNRG, SYT12, TAAR8, TAB1, TACR2, TACR3, TACSTD2, TAF15, TAGAP, TAOK2, TARM1, TAS2R46, TBC1D10A, TBC1D10C, TBC1D16, TBC1D22B, TBC1D23, TBC1D3B, TBC1D5, TBP, TBX10, TBX6, TCERG1, TCF20,
TCIRG1, TCP11, TCP11L2, TEAD1, TEAD2, TECR, TESK1, TEX15, TF, TFPI2, TFPT, TGFB2, TGFB3, TGFBR1, TGM2, TGM5, THAP3, THOC5, THTPA, TIGD4, TIGD7, TIMM13, TIMM8B, TIMM9, TIPRL,
TJAP1, TK2, TLE3, TLK1, TLN1, TLR2, TLR6, TLR7, TLR8, TLX2, TM6SF1, TM6SF2, TM7SF2, TMCC3, TMED4, TMED6, TMEM132A, TMEM141, TMEM150A, TMEM163, TMEM170B, TMEM179, TMEM186, TMEM192, TMEM217,
TMEM219, TMEM233, TMEM41A, TMEM54, TMEM81, TMEM86A, TMEM9, TMEM91, TMOD4, TMPRSS2, TMPRSS4, TNFRSF10A, TNFRSF14, TNFRSF18, TNFRSF1A, TNFRSF21, TNFRSF8, TNFSF14, TNFSF9, TNIP2, TNNI3K, TNP2, TNRC6C, TOP2A, TOR1B,
TOX2, TP53BP2, TP53TG5, TPSAB1, TPX2, TRAF3IP3, TRAPPC4, TRAPPC5, TREX2, TRIB1, TRIB3, TRIM37, TRIM4, TRIM47, TRIM65, TRIM8, TSC2, TSC22D4, TSGA13, TSNAX, TSPAN14, TSPAN16, TSPAN19, TTC28, TTC9B,
TTLL6, TTPA, TTYH2, TUBA4A, TUBA4B, TUBB4A, TUBG1, TUSC2, TXNDC15, TXNIP, TYSND1, UBAP2L, UBE2A, UBE2E1, UBE2Q2, UBE2S, UBE4A, UBL4B, UBLCP1, UBOX5, UBXN4, UGGT1, UHRF1, ULBP2, UNG,
UQCR11, USHBP1, USP24, USP32, USP39, USP48, USP49, UTF1, VAMP4, VAMP5, VAV2, VDAC3, VENTX, VHL, VIL1, VPS13B, VPS25, VPS45, VRTN, WASF2, WASL, WBP2, WDFY2, WDR53, WDR54,
WDR83, WDR83OS, WEE1, WFDC1, WFDC3, WFIKKN1, WFS1, XAB2, XIRP1, XKR8, XPOT, YAP1, YIPF5, YPEL3, YPEL4, YTHDF3, ZAR1, ZBTB10, ZBTB37, ZBTB41, ZBTB7A, ZC3H4, ZCCHC3, ZDHHC14, ZDHHC19,
ZDHHC23, ZFAND2B, ZMAT2, ZMYM2, ZMYND12, ZNF195, ZNF224, ZNF227, ZNF251, ZNF281, ZNF292, ZNF347, ZNF366, ZNF385A, ZNF407, ZNF414, ZNF436, ZNF444, ZNF48, ZNF483, ZNF493, ZNF525, ZNF546, ZNF57, ZNF579,
ZNF583, ZNF609, ZNF616, ZNF625, ZNF626, ZNF628, ZNF695, ZNF696, ZNF706, ZNF732, ZNF75A, ZNF764, ZNF775, ZNF780B, ZNF786, ZNF827, ZNHIT2, ZP2, ZPBP2, ZSCAN21, ZSCAN23, ZSCAN5A, ZSWIM4

Set: RBPJ 21746931 ChIP-Seq IB4-LCL Human
Study: PMID:21746931
